GO term: regulation of receptor signaling pathway via STAT
Species: Mus musculus
Database: Gene Ontology annotations
Description: Any process that modulates the frequency, rate or extent of receptor signaling via STAT.
Identifier: GO:1904892
Synonyms: regulation of kinase activated-STAT cascade; regulation of kinase-STAT cascade; regulation of STAT signalling pathway
Parent terms: is a regulation of signal transduction
Regulates: regulates cell surface receptor signaling pathway via STAT
Child terms with annotated genes: regulation of receptor signaling pathway via JAK-STAT (108); negative regulation of receptor signaling pathway via STAT (32); positive regulation of receptor signaling pathway via STAT (79)
Aspect: biological process
Evidence codes: IDA direct assay

Shown not to apply (1):
- Gfra2 (glial cell line derived neurotrophic factor family receptor alpha 2)

Further genes annotated to more specific terms (123):
Prl7a1, Il12b, Pias3, Leprot, Agap2, Il12a, Prl7c1, Usp1, Mir301, Tlr2, Ift54, Pibf1, Il10ra, Sac3d1, Hmga2, Il3, Jak1, Prl6a1, Nmi, Tslp, Cyp1b1, Nlk, Socs1, Gbp7, Il7r,
Tbx1, Ephb2, Il9, Pias2, Ptprt, Agtr1a, Prl7d1, Pparg, Il6, Ccl5, Pias4, Prl8a8, Il12rb1, Notch1, Cpap, Prl2c2, Socs3, Kit, Crlf3, Cntf, Vhl, Il5, Elp2, Prl7a2, Il23r,
Hgs, Rac1, Il10rb, Camk2a, Mst1, Cdk5r1, Hes5, Clec12b, Stat1, Prl5a1, Adipor1, Prl4a1, Cdk5, Ep300, Ggnbp2, Parp14, Tyk2, Prl2b1, Ifnar1, Mgat5, Egf, Il12rb2, Prl3d2, Prl2a1, Prl3c1,
Dab1, Prl2c3, Ret, Fam3c, Lif, Jak2, Ptprd, Nf2, Prl8a9, Gfra2, Prlr, Prl2c5, Cav1, Il23a, Stra6, Crlf2, Prl8a6, Gh, Il10, Prl7b1, Prl3d1, Lep, Bcl3, Pias1, Dot1l,
Wdr48, Il24, Tgfb1, Ptprc, Ptk2b, Ghr, Calm3, Cxcl5, Pigu, Socs2, Calm1, Prl2c1, F2r, Neurod1, Cish, Prl3b1, Calm2, Ptpn2, Prl, Erbb4, Sh2b3, Ifng, Hes1
